HP_INFLAMMATORY_ABNORMALITY_OF_THE_EYE
Homo sapiens, MSigDB 2026.2.Hs, Human Phenotype Ontology

Inflammatory abnormality of the eye. Inflammation of the eye, parts of the eye or the periorbital region. [https://orcid.org/0009-0006-4530-3154]

Exact source: HP:0100533

Members (230):
AAAS, AARS1, ABCA12, ACD, ADAM17, AEBP1, AIRE, ALDH3A2, ALOX12B, ALOXE3, ANKRD55, AP1B1, AP1S3, ARPC1B, ASPRV1, ATOH7, ATP2A2, BCL10, BIRC3, BLM, BLNK, BRD4, BTD, BTK, BTNL2,
C4A, CACHD1, CAPN5, CARS1, CASP10, CCR1, CD19, CD247, CD27, CD4, CD79A, CD79B, CERS3, CHD6, CLTCL1, COL17A1, COL4A5, COL4A6, COL7A1, CR2, CRLF1, CST6, CTC1, CTLA4, CYBA,
CYBB, CYBC1, CYP4F22, DBR1, DDB2, DKC1, DNASE1L3, DNMT3B, DUX4, DUX4L1, EPCAM, ERAP1, ERCC1, ERCC2, ERCC3, ERCC4, ERCC5, ERCC6, ERCC8, EXTL3, FAS, FASLG, FBN1, FERMT1, FGF10,
FGFR2, FGFR3, FOXC1, FOXC2, FOXP1, FRG1, GATA1, GJA1, GJB2, GJB6, GMPPA, GNAS, GPR35, GSN, GTF2E2, GTF2H5, HDAC8, HLA-A, HLA-B, HLA-DPA1, HLA-DPB1, HLA-DRB1, HLCS, HPD, IARS2,
ICOS, IFNGR1, IGHM, IGLL1, IGSF3, IKBKG, IKZF1, IKZF2, IL10, IL12A, IL12A-AS1, IL23R, IL2RA, IL2RB, IL36RN, IL6, IL6ST, IRF4, KAT6A, KLRC4, LACC1, LBR, LIPN, LRBA, LRP1,
LRRC8A, LYN, LYZ, MAB21L1, MALT1, MAU2, MBTPS2, MEFV, MIF, MPLKIP, MSMO1, MST1, MTTP, NCF1, NCF2, NCF4, NHP2, NIPAL4, NIPBL, NLRP1, NLRP3, NOD2, NOP10, NPM1, NTRK1,
PARN, PAX1, PAX6, PIGN, PIK3CD, PIK3R1, PLCD1, PLEC, PLG, PLXND1, PNPLA1, POLH, PRTN3, PSMB4, PSMB8, PTCRA, PTPN2, PTPN22, RAD21, RAG1, RAG2, RECQL, REV3L, RNF113A, RNF125,
RTEL1, SAMD9, SAT1, SCN9A, SDR9C7, SEMA4D, SLC29A3, SLC35C1, SLC39A4, SMC1A, SMC3, SMCHD1, SPI1, SPINK5, SREBF1, ST14, STAT4, STUB1, STX11, STX16, SULT2B1, TARS1, TBK1, TBX4, TCF3,
TCF4, TERC, TERT, TFRC, TGM1, TINF2, TKT, TLR4, TNFAIP3, TNFRSF13B, TNFRSF13C, TNFRSF1A, TP63, TRAF3IP2, TRAPPC11, TRIM44, TYMS, UBAC2, UROD, UROS, USB1, VCAN, VPS33A, WAS, WRAP53,
XIAP, XPA, XPC, ZEB1, ZFX
